Atad2
Mus musculus, miEAA, miRTarBase mature

microRNAs (9):
mmu-miR-1195, mmu-miR-149-5p, mmu-miR-1964-5p, mmu-miR-26a-5p, mmu-miR-3089-5p, mmu-miR-370-3p, mmu-miR-665-3p, mmu-miR-706, mmu-miR-804
